ZIM2 (zinc finger imprinted 2)
Homo sapiens, ChEA3 tissue library, lymphatic

Content: genes co-expressed with the factor in samples of this tissue

Co-expressed genes (300):
MTND3P22, CLK2P1, USH2A, SPMAP2, BRAFP1, RBFOX1, SGO1P1, FAM90A17, RP11-568G20.2, CBLL2, OR4C13, OR4D9, ACTL6B, PCDH8, ZNF859P, GRXCR1, SAGE2P, BCRP7, SSX9P, AK4P6, AC092568.1, LUZP4, RP1-136J15.5, MTND5P8, NEUROD4,
XPOTP1, SALL3, RP11-551G24.3, AC104131.1, SOD2P1, C2orf69P3, KCTD9P3, ATOH1, YPEL5P3, REXO1L6P, AL357140.1, VN1R69P, RP11-321E2.7, FAM166AP2, CUL4AP1, RP11-272P10.3, MTND1P35, SOX1, AKIRIN1P1, DYNLL1P1, C18orf63, UNCX, RP11-447H19.2, RP11-311D14.1, CRIPTOP2,
KCND2, AC136352.2, AC004022.8, CTC-575C13.4, UBE2V1P11, RP3-481A17.1, RP11-321E2.9, CCER2, RP11-321E2.8, AL356806.3, IRX2, HMGB1P46, VTI1BP4, ADAM24P, MTCO1P21, RP11-560B16.5, OSBPL9P2, OR7C1, RP11-65E22.2, ADAM11, RP1-203P18.1, SEZ6L, RP11-552O4.2, SHC1P1, PAICSP4,
POU4F2, RP11-713C19.2, TCP10L3, RP5-837M10.1, CICP9, TTLL8, CEACAMP11, AP000361.2, GAPDHP24, RP11-249L21.4, RP11-25J3.2, RPL18AP15, KCNJ18, ZNF479, RP13-492C18.2, SLC31A1P1, RP11-656G20.1, BARHL1, AC009948.7, CELF3, EZH2P1, DNAJB3P, ZNF536, SLC13A1, PCDHB18P,
RP1-4G17.5, PTTG3P, RAC1P4, PKIB, RP11-666O2.4, RPS3AP39, RAX, CDK5R2, TFAP2B, RP11-234A1.1, SHISAL2B, POU1F1, SNRPD2P1, SPATA46, ELOA3BP, PSAPL1, RP6-159A1.2, RP11-211A18.2, SKA2P1, PANX3, ZMAT4, RP4-792G4.3, AC016734.2, HNRNPH1P3, KRT18P20,
CTC-441N14.4, THAP12P1, ESRRG, KCNMB3P1, CD164L2, SLITRK1, RP11-697H10.1, PSG6, TMEM25, DUX4L32, RP11-301G23.1, RP4-614C10.1, RP11-20I20.1, MTCO3P43, RP11-160C18.2, YWHAEP5, LRTM2, NACA2, EIF4BP2, AHCYP4, SINHCAFP2, MSI1, KLHL10, PCLO, PRDX1P1,
POLR3DP1, AC005477.1, ASIC4, HEPACAM2, ISL1, RP13-638C3.6, RP1-179P9.3, FDPSP2, TPI1P1, CEACAMP10, PBOV1, CHCHD2P6, USH1G, BCO1, HNRNPCP6, RPS3AP34, CFAP61, SEMA3E, BEST2, ATP2B3, ELAVL3, SLC47A2, RP1-99E18.2, TAC3, INSM1,
HMGB1P11, CHST9, SYT8, GRM8, KRT36, AQP10, PCNPP5, CNTNAP5, RCOR2, AC021106.1, CNPY1, CRHR2, RP11-475E11.9, RP11-240E2.2, YWHAZP4, SLC8A2, CYCSP48, FCN2, CHEK2P2, STK32A, LDHAL6FP, SPHAR, AC145141.1, TMEM253, RPL7P11,
NRXN1, ZNF676, LMOD2, CYP2D8P, RP11-101E3.5, ATRNL1, IGFBPL1, PHB1P5, RP11-404F10.6, MSH4, KCNQ2, DPP10, DPY19L2P1, RPS2P48, MTATP6P26, ELAVL4, MC2R, FEM1A, PTPRQ, YBX1P1, DBF4P1, RP11-79L9.2, RP11-529F4.1, RGS8, NANOGP1,
NOTUM, ATF4P3, HMGN2P3, POU5F1P4, NPM1P35, ALLC, ADGRA1, SHC3, SERINC4, YWHAZP2, UNC79, RP11-369K16.1, PSG9, SPDYE7P, PDIA2, MYO15A, NHLH1, C12orf56, ZPR1P1, RRM2P3, ACAN, AC104057.1, KCNH6, RP11-886H22.1, CCDC187,
RP11-488L18.1, DPPA4, RP11-360O19.5, KCNH7, DLX4, REPS1, PSG1, KLF2P4, TMEM215, RPH3A, SRRM3, TTL, POU3F2, PCDHB12, ACRV1, SPATA2P1, HNRNPA1P15, CTB-16J4.1, CLEC18C, DACH1, HTR1F, AC234582.1, TUBB8, COL22A1, SMIM18,
CCNL1, WDR88, CELSR2, SPTBN4, NUFIP1P1, SSXP10, TRIM45, VWC2, MYT1L, TMEM240, ATP1B1P1, RP11-522B15.6, RP11-110J1.2, CPNE6, AC000095.9, TEKT2, DPYSL5, CAVIN4, RP11-20I23.1, ASB11, PCSK2, FZD3, ATP8A2, HINT3, KCNB2
